methadone
Homo sapiens, DrugCentral

Targets (6):
- CHRNA10 (cholinergic receptor nicotinic alpha 10 subunit): ion channel
- GRIN3A (glutamate ionotropic receptor NMDA type subunit 3A): ion channel
- KCNH2 (potassium voltage-gated channel subfamily H member 2): pIC50 5.01; ion channel
- OPRD1 (opioid receptor delta 1): pIC50 5.96; gpcr
- OPRK1 (opioid receptor kappa 1): pIC50 6.29; gpcr
- OPRM1 (opioid receptor mu 1): agonist; mechanism of action; pKi 8.78; gpcr
